# Pax2 (paired box 2)

Organism: Mus musculus
Source: TFLink, small-scale evidence

Targets (19):
- -: inferred by curator [TRED]; PMID 17202159
- Ccnd1 (cyclin D1): inferred by curator [TRRUST]; PMID 23135283, 29087512
- Crhr1 (corticotropin releasing hormone receptor 1): inferred by curator [TRED]; PMID 17202159
- Emx2 (empty spiracles homeobox 2): inferred by curator [TRRUST]; PMID 29087512, 21731775
- En2 (engrailed 2): inferred by curator [TRED, TRRUST]; PMID 8625814, 17202159, 29087512, 10640701
- Eya1 (EYA transcriptional coactivator and phosphatase 1): inferred by curator [TRRUST]; PMID 16916509, 29087512
- Gbx2 (gastrulation brain homeobox 2): inferred by curator [TRRUST]; PMID 29087512, 17166916
- Gcg (glucagon): inferred by curator [TRED, TRRUST]; PMID 17202159, 29087512, 11940591
- Neurog2 (neurogenin 2): inferred by curator [TRRUST]; PMID 23515312, 29087512
- Pax5 (paired box 5): inferred by curator [TRED]; PMID 17202159
- Pax6 (paired box 6): inferred by curator [TRRUST]; PMID 11003833, 29087512
- Pou3f3 (POU domain, class 3, transcription factor 3): inferred by curator [TRRUST]; PMID 15872005, 29087512
- Rb1 (RB transcriptional corepressor 1): inferred by curator [TRED]; PMID 17202159
- Ret (ret proto-oncogene): inferred by curator [TRRUST]; PMID 29087512, 17047028
- Robo3 (roundabout guidance receptor 3): inferred by curator [TRRUST]; PMID 12200151, 29087512
- Sfrp2 (secreted frizzled-related protein 2): inferred by curator [TRED, TRRUST]; PMID 17202159, 14561758, 29087512
- Trp53 (transformation related protein 53): inferred by curator [TRRUST]; PMID 8521821, 29087512
- Wnt1 (WNT family member 1): inferred by curator [TRED]; PMID 17202159
- Wt1 (WT1 transcription factor): inferred by curator [TRED]; PMID 17202159; inferred by curator [TRRUST]; PMID 9336463, 29087512, 9178767
